Organism: Drosophila melanogaster
Source: Gene Ontology annotations
Aspect: biological process
Evidence codes: IEP expression pattern

Genes annotated directly (2):
- ImpL2 (Ecdysone-inducible gene L2): involved in, IEP PMID:38566182
- IBIN (Induced by Infection): involved in, IEP PMID:33907186

GO term: response to insect
Any process that results in a change in state or activity of a cell or an organism (in terms of movement, secretion, enzyme production, gene expression, etc.) as a result of a stimulus from an insect.
Identifier: GO:0009625
Synonyms: response to insects
Parent terms: is a response to other organism
